# cardiac muscle cell myoblast differentiation (GO:0060379)

Organism: Homo sapiens
Source: miEAA, GO Annotations indirect mature

microRNAs (364):
hsa-let-7b-5p, hsa-let-7i-3p, hsa-miR-1-3p, hsa-miR-101-3p, hsa-miR-105-5p, hsa-miR-106a-5p, hsa-miR-106b-5p, hsa-miR-10b-5p, hsa-miR-122-5p, hsa-miR-1229-3p, hsa-miR-1236-3p, hsa-miR-1238-3p, hsa-miR-124-3p, hsa-miR-125a-3p, hsa-miR-125a-5p, hsa-miR-125b-5p, hsa-miR-1270, hsa-miR-1277-3p, hsa-miR-129-5p, hsa-miR-1294, hsa-miR-130b-5p, hsa-miR-1321, hsa-miR-133a-3p, hsa-miR-138-2-3p, hsa-miR-139-5p,
hsa-miR-141-5p, hsa-miR-142-5p, hsa-miR-144-3p, hsa-miR-145-5p, hsa-miR-146a-5p, hsa-miR-1470, hsa-miR-153-5p, hsa-miR-155-5p, hsa-miR-15a-5p, hsa-miR-15b-5p, hsa-miR-16-5p, hsa-miR-17-5p, hsa-miR-181a-5p, hsa-miR-1827, hsa-miR-186-5p, hsa-miR-18a-3p, hsa-miR-18a-5p, hsa-miR-190a-3p, hsa-miR-1910-3p, hsa-miR-193b-5p, hsa-miR-195-5p, hsa-miR-200a-3p, hsa-miR-200b-3p, hsa-miR-200c-3p, hsa-miR-204-5p,
hsa-miR-208a-5p, hsa-miR-208b-5p, hsa-miR-20a-5p, hsa-miR-20b-5p, hsa-miR-21-5p, hsa-miR-211-5p, hsa-miR-2115-5p, hsa-miR-218-5p, hsa-miR-219a-5p, hsa-miR-2276-5p, hsa-miR-23b-3p, hsa-miR-24-3p, hsa-miR-2467-3p, hsa-miR-25-3p, hsa-miR-2681-5p, hsa-miR-2682-3p, hsa-miR-26b-5p, hsa-miR-27b-3p, hsa-miR-28-5p, hsa-miR-296-5p, hsa-miR-29a-3p, hsa-miR-29b-3p, hsa-miR-29c-3p, hsa-miR-302a-3p, hsa-miR-302a-5p,
hsa-miR-302b-3p, hsa-miR-302c-3p, hsa-miR-302d-3p, hsa-miR-302e, hsa-miR-302f, hsa-miR-3064-3p, hsa-miR-3074-5p, hsa-miR-30a-3p, hsa-miR-30a-5p, hsa-miR-30b-5p, hsa-miR-30c-5p, hsa-miR-30d-5p, hsa-miR-30e-5p, hsa-miR-3124-3p, hsa-miR-3126-5p, hsa-miR-3133, hsa-miR-3139, hsa-miR-3140-3p, hsa-miR-3148, hsa-miR-3160-3p, hsa-miR-3175, hsa-miR-3179, hsa-miR-3182, hsa-miR-3183, hsa-miR-3185,
hsa-miR-32-3p, hsa-miR-32-5p, hsa-miR-320a-3p, hsa-miR-320b, hsa-miR-320c, hsa-miR-320d, hsa-miR-324-3p, hsa-miR-326, hsa-miR-329-3p, hsa-miR-331-3p, hsa-miR-335-3p, hsa-miR-335-5p, hsa-miR-345-3p, hsa-miR-34a-5p, hsa-miR-34b-3p, hsa-miR-34c-5p, hsa-miR-3609, hsa-miR-3612, hsa-miR-3613-3p, hsa-miR-3617-5p, hsa-miR-362-3p, hsa-miR-3622a-3p, hsa-miR-3622b-3p, hsa-miR-363-3p, hsa-miR-363-5p,
hsa-miR-3646, hsa-miR-3662, hsa-miR-3664-3p, hsa-miR-3667-5p, hsa-miR-367-3p, hsa-miR-3680-3p, hsa-miR-3714, hsa-miR-372-3p, hsa-miR-373-3p, hsa-miR-375-3p, hsa-miR-378a-3p, hsa-miR-378b, hsa-miR-378c, hsa-miR-378d, hsa-miR-378e, hsa-miR-378f, hsa-miR-378h, hsa-miR-378i, hsa-miR-3915, hsa-miR-3923, hsa-miR-3927-5p, hsa-miR-3928-3p, hsa-miR-3929, hsa-miR-3943, hsa-miR-3978,
hsa-miR-410-3p, hsa-miR-421, hsa-miR-422a, hsa-miR-424-5p, hsa-miR-4251, hsa-miR-4287, hsa-miR-4302, hsa-miR-4316, hsa-miR-4318, hsa-miR-4319, hsa-miR-4323, hsa-miR-4324, hsa-miR-4422, hsa-miR-4429, hsa-miR-4433a-3p, hsa-miR-4434, hsa-miR-4443, hsa-miR-4446-5p, hsa-miR-4468, hsa-miR-4469, hsa-miR-4474-3p, hsa-miR-4478, hsa-miR-449a, hsa-miR-450b-5p, hsa-miR-4510,
hsa-miR-4514, hsa-miR-4516, hsa-miR-4519, hsa-miR-452-5p, hsa-miR-4520-2-3p, hsa-miR-4520-3p, hsa-miR-4529-3p, hsa-miR-4531, hsa-miR-4638-3p, hsa-miR-4640-3p, hsa-miR-4652-3p, hsa-miR-4659a-3p, hsa-miR-4659b-3p, hsa-miR-4660, hsa-miR-4667-3p, hsa-miR-4668-5p, hsa-miR-4676-3p, hsa-miR-4683, hsa-miR-4685-3p, hsa-miR-4690-5p, hsa-miR-4691-5p, hsa-miR-4692, hsa-miR-4693-5p, hsa-miR-4708-3p, hsa-miR-4713-5p,
hsa-miR-4715-3p, hsa-miR-4716-3p, hsa-miR-4719, hsa-miR-4722-3p, hsa-miR-4723-3p, hsa-miR-4723-5p, hsa-miR-4732-3p, hsa-miR-4739, hsa-miR-4742-5p, hsa-miR-4752, hsa-miR-4753-3p, hsa-miR-4755-5p, hsa-miR-4756-5p, hsa-miR-4760-5p, hsa-miR-4768-3p, hsa-miR-4768-5p, hsa-miR-4774-5p, hsa-miR-4778-3p, hsa-miR-4778-5p, hsa-miR-4793-5p, hsa-miR-4796-3p, hsa-miR-4802-3p, hsa-miR-483-3p, hsa-miR-483-5p, hsa-miR-484,
hsa-miR-485-5p, hsa-miR-490-3p, hsa-miR-494-3p, hsa-miR-497-5p, hsa-miR-5006-3p, hsa-miR-505-3p, hsa-miR-507, hsa-miR-5088-3p, hsa-miR-510-5p, hsa-miR-512-5p, hsa-miR-515-5p, hsa-miR-516a-3p, hsa-miR-516b-3p, hsa-miR-5196-3p, hsa-miR-519d-3p, hsa-miR-519d-5p, hsa-miR-519e-5p, hsa-miR-520a-3p, hsa-miR-520b-3p, hsa-miR-520c-3p, hsa-miR-520d-3p, hsa-miR-520e-3p, hsa-miR-526b-3p, hsa-miR-532-5p, hsa-miR-539-5p,
hsa-miR-545-3p, hsa-miR-548ac, hsa-miR-548ah-5p, hsa-miR-548as-3p, hsa-miR-548bb-3p, hsa-miR-548c-3p, hsa-miR-548d-3p, hsa-miR-548h-3p, hsa-miR-548l, hsa-miR-548n, hsa-miR-548z, hsa-miR-557, hsa-miR-5571-5p, hsa-miR-5585-3p, hsa-miR-5590-3p, hsa-miR-5591-3p, hsa-miR-561-3p, hsa-miR-562, hsa-miR-5695, hsa-miR-5698, hsa-miR-5703, hsa-miR-607, hsa-miR-6077, hsa-miR-6083, hsa-miR-6124,
hsa-miR-6127, hsa-miR-6129, hsa-miR-6130, hsa-miR-6133, hsa-miR-619-3p, hsa-miR-620, hsa-miR-623, hsa-miR-627-3p, hsa-miR-629-3p, hsa-miR-641, hsa-miR-642a-5p, hsa-miR-646, hsa-miR-6499-3p, hsa-miR-650, hsa-miR-6511a-3p, hsa-miR-6511a-5p, hsa-miR-6511b-3p, hsa-miR-6511b-5p, hsa-miR-6515-3p, hsa-miR-660-5p, hsa-miR-665, hsa-miR-670-5p, hsa-miR-6727-3p, hsa-miR-6731-5p, hsa-miR-6745,
hsa-miR-6747-3p, hsa-miR-6749-3p, hsa-miR-676-5p, hsa-miR-6761-3p, hsa-miR-6765-3p, hsa-miR-6769a-3p, hsa-miR-6769b-3p, hsa-miR-6780a-3p, hsa-miR-6781-3p, hsa-miR-6784-3p, hsa-miR-6792-3p, hsa-miR-6794-5p, hsa-miR-6798-3p, hsa-miR-6802-3p, hsa-miR-6804-3p, hsa-miR-6808-5p, hsa-miR-6809-3p, hsa-miR-6809-5p, hsa-miR-6811-5p, hsa-miR-6814-5p, hsa-miR-6815-3p, hsa-miR-6832-3p, hsa-miR-6833-3p, hsa-miR-6833-5p, hsa-miR-6834-5p,
hsa-miR-6835-3p, hsa-miR-6838-5p, hsa-miR-6846-3p, hsa-miR-6862-3p, hsa-miR-6864-5p, hsa-miR-6867-3p, hsa-miR-6870-5p, hsa-miR-6875-3p, hsa-miR-6875-5p, hsa-miR-6880-5p, hsa-miR-6884-5p, hsa-miR-6892-3p, hsa-miR-6893-5p, hsa-miR-7-5p, hsa-miR-708-5p, hsa-miR-7106-3p, hsa-miR-7111-5p, hsa-miR-7113-3p, hsa-miR-7154-3p, hsa-miR-7159-5p, hsa-miR-7160-5p, hsa-miR-7162-5p, hsa-miR-7515, hsa-miR-7844-5p, hsa-miR-7847-3p,
hsa-miR-7850-5p, hsa-miR-7853-5p, hsa-miR-8061, hsa-miR-8085, hsa-miR-877-3p, hsa-miR-892a, hsa-miR-892c-3p, hsa-miR-9-3p, hsa-miR-9-5p, hsa-miR-92a-3p, hsa-miR-92b-3p, hsa-miR-93-5p, hsa-miR-935, hsa-miR-940
